# ZSCAN2 (zinc finger and SCAN domain containing 2)

Organism: Homo sapiens
Source: TFLink, small- and large-scale evidence

Targets (759):
ABCC3, ABCD2, ABHD2, ACAA1, ACADM, ACKR2, ACSL6, ACTN4, ACTR10, ACTRT3, ACYP2, ADAT2, ADGRF4, ADK, AGT, AHSG, AIMP1, AK6, ALDH3A2, ALG2, ALG5, ALKBH5, AMBP, AMBRA1, AMT,
AMZ2, ANAPC7, ANGPTL8, ANKLE2, ANXA9, AP1G2, AP3M1, APEX1, APIP, APOA1, APOA2, APOC3, APOH, ARF6, ARHGAP11A, ARHGAP11B, ARL1, ARMC8, ARSB, ASGR1, ASPSCR1, ATG13, ATOSA, ATP5MG, ATP6AP1L,
ATP6V1C1, ATRAID, AXDND1, BABAM2, BAG6, BATF, BCKDHA, BDH1, BICRA, BLCAP, BNIP1, BOLA1, BRF1, BRPF1, BTK, BUD31, C19orf38, C19orf48P, C1QTNF6, C2orf42, C3, C4BPB, C6orf52, C6orf62, C6orf89,
C8A, C9orf43, CA12, CACTIN, CAPRIN1, CAPZA2, CARMIL1, CASP4, CCDC150, CCDC43, CCDC77, CCL20, CCN5, CCNB1IP1, CCNL1, CCNO, CCT4, CDC25C, CDC73, CDK5RAP1, CDK5RAP2, CDKN2AIP, CELSR1, CENPA, CENPBD1P,
CENPC, CENPI, CENPL, CEP350, CEP44, CEP76, CES1, CFAP107, CFAP45, CFAP95, CFB, CHD8, CHMP3, CHN2, CLASP1, CLHC1, CLIC1, CLRN2, CLTC, CMSS1, CMTR1, CNPY2, CNTRL, COA6, COASY,
COG4, COMMD1, COMMD7, COMT, COX7A2L, COX7C, COXFA4, CPLX2, CPVL, CS, CSPP1, CTDSP1, CTR9, CYB5A, CYP1A1, CYP4F12, DARS2, DBR1, DCAF11, DCLRE1A, DCTN1, DDX23, DDX31, DDX39B, DDX47,
DDX60, DECR1, DECR2, DENND10, DGAT1, DGKZ, DHRS2, DHX29, DLC1, DMXL1, DNAAF10, DNAAF19, DNAAF3, DNAJB13, DNAJC5B, DNAL4, DNMT1, DNMT3A, DNMT3B, DNPEP, DOCK6, DOK7, DPEP2, DPH6, DRC9,
DTNA, DYNC1LI2, DYNC2I2, DZANK1, DZIP1, EDEM2, EEPD1, EFNA1, EFNB1, EFTUD2, EHD1, EIF2S3, EIF4ENIF1, EIF4H, EMC1, EPRS1, ERC1, ERCC1, ESPN, ETV4, EXOC3L4, EXOSC5, EXOSC8, EXT1, F2,
FABP1, FAM120AOS, FAM133B, FAM13A, FAM162A, FAM178B, FAM187A, FAM222B, FAM3B, FAM53C, FARS2, FARSB, FBXO27, FBXO39, FBXO8, FERRY3, FGA, FGGY, FGL1, FIS1, FKBP1A, FKBP4, FKBP7, FLOT1, FMN1,
FOXN3, FRA10AC1, FUT5, FXN, G6PC1, GADD45GIP1, GALK1, GARS1, GDAP2, GDF15, GEMIN4, GEMIN7, GGA3, GGNBP2, GHITM, GLB1, GLE1, GLRX2, GLT8D1, GLTPD2, GOLGA5, GORAB, GOSR2, GPBP1L1, GPR160,
GPRC5C, GPX1, GRB7, GREB1, GSTZ1, GTF2B, GTF3C3, GTF3C4, H1-2, H1-4, H1-5, H2AC11, H2AC14, H2AC20, H2AC21, H2AC4, H2AC6, H2AC7, H2BC11, H2BC13, H2BC14, H2BC15, H2BC17, H2BC18, H2BC21,
H2BC3, H2BC4, H2BC9, H3C1, H4C1, HADHA, HADHB, HAL, HARBI1, HAVCR2, HDAC8, HECTD3, HEY2, HMBOX1, HMCN1, HMGCR, HMGCS1, HMGXB3, HMOX2, HNF1A, HNMT, HNRNPLL, HP, HPN, HPR,
HS2ST1, HSD17B2, HSPA1A, HSPA1B, HSPA8, HSPA9, HSPH1, HYAL3, ICE1, IFT43, IFT70B, IGF1R, IGSF23, IL1RN, IMP4, INHA, INHBE, INTS5, INTS9, IPO13, IRGQ, IRS1, ISG20, ITK, JAG1,
JMJD4, KANSL3, KAT2B, KCTD3, KDM1A, KIAA0319, KIAA0586, KIF5B, KLHDC10, KLHDC2, KLRK1, KRR1, LAPTM4B, LARP7, LDLRAD4, LFNG, LMAN2, LMBR1, LONP2, LPCAT3, LRMDA, LRP10, LRR1, LRRC40, LSM5,
LYRM4, LYSMD1, LYZ, MACC1, MACF1, MAPKAP1, MAPKAPK5, MARCHF7, MARK4, MATCAP2, MBD5, MBNL2, MDP1, MED18, MED27, MED29, MED7, MEPCE, MGME1, MGP, MGST2, MIA3, MIGA1, MIX23, MKRN2,
MNAT1, MOGAT1, MOGAT3, MON2, MRM1, MRPL11, MRPL3, MRPL38, MRPL45, MRPL9, MRPS35, MRPS5, MRPS7, MRTO4, MSMO1, MTNAP1, MTREX, MUTYH, MYOF, N4BP2L2, NAA80, NAP1L1, NAT10, NCAM2, NCLN,
NCOR1, NDC1, NDUFA10, NEK2, NELFA, NEU1, NFE2L2, NHLRC2, NHLRC3, NHP2, NIF3L1, NIT2, NKD1, NKX3-2, NKX6-1, NME1, NME2, NME6, NMRAL1, NOP53, NR0B2, NR1D1, NRDE2, NRP1, NSMF,
NSUN2, NSUN5, NUCKS1, NUDT13, NUFIP2, NUP205, NUP85, NVL, NXN, OARD1, OAZ3, OBSL1, OCLN, ORC4, OSGEP, PAF1, PAK1IP1, PAWR, PCBD2, PCBP1, PCF11, PCGF5, PCK1, PCLO, PCM1,
PDAP1, PDE12, PDHX, PDZK1, PEBP1, PES1, PEX3, PFDN5, PGC, PI4KB, PIGK, PIN4, PKDCC, PKLR, PLSCR4, PNO1, POLE3, POLR2E, POLR2K, POLR3F, POMT2, POR, POT1, POU2AF1, PPIL3,
PPP1R12B, PPP1R37, PPP1R3D, PRDM10, PRKAB1, PRKCI, PROSER1, PRRC2C, PSMA1, PSMB1, PSMC3, PSMD1, PSMD12, PSMD14, PSMG2, PTCD2, PTGES2, PUS10, R3HDM1, RAB29, RAB31, RAB42, RABGAP1L, RABGGTB, RABL2A,
RABL2B, RACK1, RAD17, RAD51AP1, RAD51B, RAD52, RAPGEFL1, RARA, RASSF4, RBBP5, RBKS, RBM23, RCC1L, RDH10, REXO1, RGN, RHOBTB3, RLIG1, RNASE11, RNF139, RNF25, RNF43, RO60, RPL18, RPL21,
RPL23, RPL35A, RPL36A, RPL36A-HNRNPH2, RPL37A, RPL7, RPL7L1, RPN1, RPRD1B, RPS10, RPS10-NUDT3, RPS12, RPS23, RPS24, RPS27A, RPS27L, RPS29, RRBP1, RREB1, RRP7A, RWDD1, RXYLT1, SARM1, SART1, SART3,
SCNM1, SCRIB, SEC11C, SEC24A, SEC24D, SEC61B, SELENOF, SELENOP, SEMA3C, SEPSECS, SEPTIN8, SERBP1, SERPINA1, SERPINA10, SERPINA11, SETD1A, SETD4, SF3B3, SFSWAP, SGSH, SH3YL1, SKP1, SLC16A7, SLC25A19, SLC25A21,
SLC25A30, SLC25A53, SLC26A11, SLC30A6, SLC35A1, SLC35B1, SLC35E3, SLC38A11, SLC39A11, SLC44A2, SLC45A4, SLC51B, SLC5A6, SLCO2A1, SLCO2B1, SLCO4A1, SLX4IP, SMAD3, SMAD7, SMARCAL1, SMARCE1, SMC2, SMG1, SMG6, SMLR1,
SNAP47, SNF8, SNRNP35, SNRPF, SNX5, SORBS3, SORT1, SP5, SPATA4, SPCS1, SPHK1, SPHK2, SPRED2, SRD5A1, SREK1, SRI, SRRM5, SRSF11, SSUH2, ST13, ST3GAL1, ST8SIA4, STAM, STAM2, STARD10,
STAT6, STC2, STK36, STK40, STT3B, SUCLG1, SUDS3, SUGP2, SULT6B1, SUN2, SUPT16H, SUPV3L1, SYCE2, TACR1, TAF1, TAF6L, TAF9, TAOK3, TBCK, TBL1X, TBP, TELO2, TF, TFF1, TGFBI,
THADA, THSD4, TIA1, TIMM22, TIMM9, TJP1, TLE3, TM4SF1, TM9SF1, TMCO4, TMED1, TMED10, TMEM106A, TMEM109, TMEM147, TMEM41A, TMEM69, TMPPE, TMT1A, TNS1, TOE1, TOMM20, TOMM20L, TOMM40, TOP2A,
TPRKB, TRAP1, TRIB1, TRIM41, TRMT11, TSN, TSNAX, TSNAX-DISC1, TTC3, TTC33, TTC8, TTLL9, TXNRD2, UBE2I, UBE2K, UBQLN1, UCHL5, UFM1, UGGT1, UGT2B10, UPF2, UPF3B, UROD, UTRN, UVRAG,
VAC14, VARS1, VAX2, VCF1, VDAC2, VKORC1, VMA22, VMP1, VNN3P, VPS26A, VPS45, VPS50, VSNL1, VTI1B, VTN, VWA7, WDR3, WDR47, WWC1, XPNPEP3, XRCC1, XRN1, ZBTB25, ZBTB35, ZBTB6,
ZC4H2, ZFAND4, ZFAT, ZFHX3, ZGRF1, ZKSCAN3, ZNF112, ZNF165, ZNF169, ZNF184, ZNF224, ZNF227, ZNF234, ZNF235, ZNF285, ZNF335, ZNF343, ZNF354B, ZNF37A, ZNF383, ZNF565, ZNF576, ZNF585B, ZNF609, ZNF782,
ZNF79, ZNF81, ZNF813, ZNF83, ZNF891, ZRANB2, ZRANB3, ZSCAN5A, ZZEF1
